Phenotype: Posterior cortical cataract
Species: Homo sapiens
Database: Human Phenotype Ontology gene annotations
Description: A cataract that affects the posterior part of the cortex of the lens.
Identifier: HP:0010924
Parent terms: is a Cortical cataract
Child terms with annotated genes: Dense posterior cortical cataract (1)

Genes with this phenotype in their diseases (2):
- OPA3 (outer mitochondrial membrane lipid metabolism regulator OPA3): Autosomal dominant optic atrophy and cataract (ORPHA:67036, frequent)
- PANK4 (pantothenate kinase 4 (inactive)): cataract 49 (OMIM:619593, 7/7)

Further genes annotated to more specific terms (1):
OCRL
